Organism: Schizosaccharomyces pombe
Source: Gene Ontology annotations
Aspect: molecular function
Evidence codes: IBA biological aspect of ancestor; IEA electronic annotation; ISS sequence or structural similarity

Genes annotated directly (1):
- pkp1: enables, IEA; ISS; IBA

GO term: pyruvate dehydrogenase (acetyl-transferring) kinase activity
Catalysis of the reaction: ATP + L-seryl-[pyruvate dehydrogenase E1 alpha subunit] = ADP + H+ + O-phospho-L-seryl-[pyruvate dehydrogenase E1 alpha subunit].
Identifier: GO:0004740
Parent terms: is a protein serine/threonine kinase activity
